Gene group: Cytosolic glutamic acid transfer rnas (TRNA-C-GLU)
Species: Drosophila melanogaster
Database: FlyBase gene groups
Identifier: FBgg0000399
Parent terms: subgroup of Cytosolic transfer rnas (TRNA-C)
Child terms with annotated genes: Cytosolic glutamic acid-ctc transfer rnas (TRNA-C-GLU-CTC) (15); Cytosolic glutamic acid-ttc transfer rnas (TRNA-C-GLU-TTC) (6)

Cytosolic glutamic acid-ctc transfer rnas (TRNA-C-GLU-CTC) (15):
tRNA:Glu-CTC-1-1, tRNA:Glu-CTC-2-1, tRNA:Glu-CTC-2-2, tRNA:Glu-CTC-2-3, tRNA:Glu-CTC-3-1, tRNA:Glu-CTC-3-2, tRNA:Glu-CTC-3-3, tRNA:Glu-CTC-3-4, tRNA:Glu-CTC-3-5, tRNA:Glu-CTC-3-6, tRNA:Glu-CTC-3-7, tRNA:Glu-CTC-3-8, tRNA:Glu-CTC-3-9, tRNA:Glu-CTC-5-1Psi, tRNA:Glu-CTC-6-1Psi

Cytosolic glutamic acid-ttc transfer rnas (TRNA-C-GLU-TTC) (6):
- tRNA:Glu-TTC-1-1 (transfer RNA:Glutamic acid-TTC 1-1)
- tRNA:Glu-TTC-1-2 (transfer RNA:Glutamic acid-TTC 1-2)
- tRNA:Glu-TTC-1-3 (transfer RNA:Glutamic acid-TTC 1-3)
- tRNA:Glu-TTC-1-4 (transfer RNA:Glutamic acid-TTC 1-4)
- tRNA:Glu-TTC-1-5 (transfer RNA:Glutamic acid-TTC 1-5)
- tRNA:Glu-TTC-1-6 (transfer RNA:Glutamic acid-TTC 1-6)
